Organism: Rattus norvegicus
Source: Gene Ontology annotations
Aspect: molecular function
Evidence codes: IBA biological aspect of ancestor; IDA direct assay; IEA electronic annotation; ISO sequence orthology

Genes annotated directly (3):
- Spo11 (SPO11 initiator of meiotic double strand breaks): enables, IEA
- Top2a (DNA topoisomerase II alpha): enables, IDA PMID:11334111; IEA; IBA; ISO
- Top2b (DNA topoisomerase II beta): enables, IEA; IBA; ISO

GO term: DNA topoisomerase type II (double strand cut, ATP-hydrolyzing) activity
Catalysis of a DNA topological transformation by transiently cleaving a pair of complementary DNA strands to form a gate through which a second double-stranded DNA segment is passed, after which the severed strands in the first DNA segment are rejoined, driven by ATP hydrolysis. The enzyme changes the linking number in multiples of 2.
Identifier: GO:0003918
Synonyms: DNA topoisomerase type II activity
Parent terms: is a DNA topoisomerase activity; is a ATP-dependent activity, acting on DNA
